# intermittent claudication

Organism: Rattus norvegicus
Source: Alliance of Genome Resources disease annotations
Evidence codes: IDA direct assay; IEA electronic annotation; IEP expression pattern; IMP mutant phenotype

A symptom complex characterized by pain and weakness in SKELETAL MUSCLE group associated with exercise, such as leg pain and weakness brought on by walking. Such muscle limpness disappears after a brief rest and is often relates to arterial STENOSIS; muscle ISCHEMIA; and accumulation of LACTATE.

Associated genes (10):
- Agxt2 (alanine-glyoxylate aminotransferase 2): implicated via orthology, IEA based on AGXT2 (Hsa)
- Bad (BCL2-associated agonist of cell death): marker, IEP PMID:23658678
- Bak1 (BCL2-antagonist/killer 1): marker, IEP PMID:23658678
- Bax (BCL2 associated X, apoptosis regulator): marker, IEP PMID:23658678
- Bbc3 (Bcl-2 binding component 3): marker, IEP PMID:23658678
- Casp3 (caspase 3): implicated, IDA PMID:23658678
- Eif3e (eukaryotic translation initiation factor 3 subunit E): implicated, IMP PMID:21771896
- Epas1 (endothelial PAS domain protein 1): implicated, IDA PMID:21771896
- Mdm2 (MDM2 proto-oncogene): marker, IEP PMID:23658678
- Sirt2 (sirtuin 2): marker, IEP PMID:23658678

Identifier: DOID:3669
Synonyms: Charcot's syndrome; intermittent vascular claudication
Parent terms: is a arteriosclerosis; is a Signs and Symptoms
